GO term: enucleate erythrocyte differentiation
Species: Mus musculus
Database: Gene Ontology annotations
Description: The process in which a myeloid precursor cell acquires specialized features of an erythrocyte without a nucleus. An example of this process is found in Mus musculus.
Identifier: GO:0043353
Synonyms: enucleate RBC differentiation; enucleate red blood cell differentiation
Parent terms: is a erythrocyte differentiation
Child terms with annotated genes: enucleate erythrocyte development (9)
Aspect: biological process
Evidence codes: IGI genetic interaction; IMP mutant phenotype

Genes annotated directly (7):
- Cebpg (CCAAT/enhancer binding protein gamma): involved in, IMP PMID:11060036
- Id2 (inhibitor of DNA binding 2): acts upstream of or within, IGI with Rb1 PMID:15616565
- Mb (myoglobin): acts upstream of or within, IMP PMID:14656764
- Rb1 (RB transcriptional corepressor 1): acts upstream of or within, IGI with Id2 PMID:15616565
- Sp1 (trans-acting transcription factor 1): acts upstream of or within, IGI with Sp3 (occurs in blood; results in acquisition of features of erythrocyte) PMID:17584888
- Sp3 (trans-acting transcription factor 3): acts upstream of or within, IGI with Sp1 (occurs in blood; results in acquisition of features of erythrocyte) PMID:17584888
- Tspo2 (translocator protein 2): involved in, IMP PMID:32358067

Further genes annotated to more specific terms (9):
- Bloodlinc (Bloodlinc, erythroid developmental long intergenic non-protein coding transcript)
- Med1 (mediator complex subunit 1)
- Rac2 (Rac family small GTPase 2)
- Maea (macrophage erythroblast attacher)
- Nemp1 (nuclear envelope integral membrane protein 1)
- Diaph3 (diaphanous related formin 3)
- Plek2 (pleckstrin 2)
- Rac1 (Rac family small GTPase 1)
- Hdac6 (histone deacetylase 6)
